Phenotype: fertile (part 2 of 4)
Species: Drosophila melanogaster
Database: FlyBase phenotype annotations (phenotypic class, or the anatomical structure affected)
Description: A phenotype that is the ability to produce fertilized eggs as a result of mating.
Identifier: FBcv:0000374
Parent terms: is a phenotypic class
Child terms with annotated genes: semi-fertile (170); male fertile (437); female fertile (371)
Aspect: phenotypic class
Further genes annotated only to more specific terms: 523

Genes whose perturbation gives this phenotype, continued:
- CG32944: CG32944<PL00206>
- CG3301: CG3301<e03242>
- CG33090: CG33090<5-HA-2418> (male)
- CG33108: CG33108<EY04458>
- CG33144: CG33144<EY10001>
- CG33158: CG33158<PL00469>; CG33158<PL00447>; CG33158<EY06025>
- CG33169 (uncharacterized protein): CG33169<I6>; CG33169<d08430>
- CG33199: CG33199<EY07992>
- CG33203: CG33203<EY08542>
- CG3328: CG3328<f02302>
- CG33287: CG33287<f05728>
- CG33322: CG33322<f00115>
- CG3342: CG3342<f02379>
- CG33474: Pex11g<Gal4> PMID:38649521
- CG33489: CG33489<PL00545>
- CG33523: CG33523<EY01207>; CG33523<e03176>
- CG33722 (uncharacterized protein): CG33722<e03518>
- CG3376: Asm<d09724>
- CG3386: CG3386<EY06497>
- CG33958: CG33958<f05138>
- CG34124 (uncharacterized protein): CG34124<f07566>
- CG34126: CG34126<f05168>
- CG34133: CG34133<c02849>
- CG34140: CG34140<EY08642>
- CG34168: CG34168<f02253>
- CG34195: CG34195<e00158>
- CG34210: CG34210<3-5>; CG34210<2-4>
- CG34228: CG34228<6-4>; CG34228<11-2>
- CG3430 (uncharacterized protein): CG3430<EY09811>
- CG34325: CG34325<f05802>
- CG34342: CG34342<c04626>
- CG34355: CG34355<c03287>
- CG34367: CG34367<f00117>
- CG34376 (uncharacterized protein): CG34376<EY16092>
- CG34377: CG34377<c05998>
- CG34384: CG34384<f01626>
- CG34408: CG34408<f03664>
- CG34417: vs<EY05211>
- CG34434: CG34434<f02362>
- CG34445 (uncharacterized protein): CG34445<EY10857a>
- CG3520: CG3520<f04874>
- CG3529: CG3529<EY10222>
- CG3548: CG3548<EY07758>
- CG3556: CG3556<d04151>
- CG3565: CG3565<e04197>
- CG3588: CG3588<f04005>
- CG3589: CG3589<f05097>
- CG3609: CG3609<e02184>
- CG3618: CG3618<EY11118>
- CG3626: Pdpr<f02285>
- CG3630 (uncharacterized protein): CG3630<e03606>
- CG3631: CG3631<f00630>
- CG3632: CG3632<EY11966>; CG3632<e04331>
- CG3655: CG3655<f02955>
- CG3662: CG3662<e04640>
- CG3719: CG3719<EY14694>
- CG3726: CG3726<d03097>
- CG3735: CG3735<ZCL1614>
- CG3744: CG3744<e00239>
- CG3760: CG3760<EY06078>
- CG3777: CG3777<EY13100>
- CG3793: CG3793<f03871>
- CG3808: Trmt2a<e00337>
- CG3823: CG3823<KG09752>
- CG3842: CG3842<d01821>
- CG3868: CG3868<PL00046>
- CG3918: CG3918<d02940>
- CG3927: CG3927<f02055>
- CG3961: CG3961<PL00030>
- CG3987: CG3987<e03703>
- CG4000: CG4000<e02742>
- CG4022: CG4022<c05627>
- CG4074 (uncharacterized protein): CG4074<f06797>
- CG4101: CG4101<G2>
- CG4115: CG4115<c05379>
- CG4199: CG4199<e04396>
- CG4213: CG4213<EY12706>
- CG42249: xgr<e03318>
- CG42258: CG42258<e04368>
- CG42260: CG42260<f00046>
- CG42268: CG42268<f06738>; CG42268<f05273>
- CG42271: CG42271<e02366>
- CG42300 (uncharacterized protein): CG42300<f06338>
- CG42322: CG42322<EY05207>
- CG42329: CG42329<c05647>
- CG42335: CG42335<c00239>
- CG42340 (uncharacterized protein): CG42340<f00393>
- CG42342: CG42342<c01692>
- CG42353 (uncharacterized protein): CG42353<EY05074>
- CG42367: CG42367<e00164>
- CG42371: CG42371<W2>; CG42371<W1>
- CG42381: CG42381<Q6>; CG42381<Q3>
- CG42455: CG42455<V4>; CG42455<V3>
- CG42514: CG42514<e01330>
- CG42518: CG42518<S6>; CG42518<S4>
- CG42540: CG42540<f01008>
- CG42542: CG42542<EY10895>; CG42542<EY14341>; CG42542<f01946>
- CG42674 (uncharacterized protein): CG42674<EY10278>; CG42674<f00650>
- CG42675: CG42675<e01961>
- CG42699: Cep162<e00457>
- CG42703: CG42703<R2>; CG42703<R3>
- CG42724: CG42724<c01987>
- CG42748: CG42748<EY15308>
- CG42750: CG42750<f03296>
- CG42814: CG42814<f07185>
- CG42815: CG42815<LA00696>
- CG42820: CG42820<MB08402> PMID:20949011
- CG42828: CG42828<f01032>
- CG4287: CG4287<EY07934>
- CG4293: CG4293<f01393>
- CG43078: CG43078<EY11744>
- CG43102: CG43102<PL00088>; CG43102<f06747>
- CG43322: CG43322<c06748>
- CG43333: CG43333<e03947>
- CG43349: CG43349<19>
- CG43366: CG43366<c01263>
- CG43367 (uncharacterized protein): CG43367<f03050>
- CG43373: CG43373<e01330>
- CG4338: CG4338<EY07199>
- CG4362: CG4362<f00668>
- CG43658: CG43658<f03948>
- CG43693: coch<MI01960-GFSTF.0> PMID:39965028
- CG43737: CG43737<f08019>
- CG43867: CG43867<EY07245>
- CG43980 (uncharacterized protein): CG43980<c04287>
- CG44098: CG44098<f00567>
- CG44242: CG44242<EY10828>
- CG44325: CG44325<f07307>
- CG4452: CG4452<c01056>
- CG4455: CG4455<k04216>
- CG4456 (uncharacterized protein): CG4456<EY09909>
- CG4462 (uncharacterized protein): CG4462<c00832>
- CG4465: CG4465<c02189>
- CG4476: CG4476<Δ1.6> PMID:17443808; CG4476<Δ0.8> PMID:17443808; CG4476<Δ1.2> PMID:17443808; 1 more
- CG44836: CG44836<f04649>; CG44836<e03531>
- CG44838: CG44838<EY15907>
- CG4497: CG4497<f05611>
- CG4502: CG4502<EY07938>
- CG45076: CG45076<f01541>
- CG4511: PhLP3<EY13373>
- CG45122: CG45122<P5>; CG45122<P6>
- CG45263: CG45263<e01053>; CG45263<f05427>
- CG4572: CG4572<c05963>
- CG4586: CG4586<f01234>
- CG4594 (uncharacterized protein): CG4594<f04335>
- CG4598: CG4598<EY07096>
- CG4622: CG4622<c02584>
- CG46339: CG46339<EY11539>; CG46339<EY09726>
- CG46385: CG46385<EY09422>
- CG4658: CG4658<f00098>
- CG4678: CG4678<f03725>
- CG4686: CG4686<PL00083>
- CG4702: CG4702<PL00199>
- CG4730: CG4730<e01279>
- CG4743: CG4743<f03065>
- CG4752: Oplah<d07156>
- CG4854: CG4854<f02794>
- CG4892: CG4892<f07738>
- CG4896: CG4896<EY07931>
- CG4927: CG4927<e03031>
- CG4928: CG4928<EY01793>
- CG4945: CG4945<f02115>
- CG4970: CG4970<EY05822>
- CG4972: CG4972<EY12822>
- CG5001: CG5001<c05411>
- CG5011: CG5011<O3>; CG5011<O1>
- CG5026 (uncharacterized protein): CG5026<EY07117>
- CG5039 (uncharacterized protein): CG5039<f07640>
- CG5104: CG5104<c06516>
- CG5112: CG5112<EY01046>
- CG5122 (uncharacterized protein): CG5122<c02042>
- CG5126: CG5126<f00916>
- CG5131: CG5131<EY12407>
- CG5149: CG5149<e03983>; CG5149<c00700>
- CG5174: CG5174<f00017>
- CG5181: CG5181<c01211>
- CG5191: CG5191<e01351>; CG5191<c00205>
- CG5225: CG5225<e01313>
- CG5235: CG5235<EY02761>
- CG5245: CG5245<EY01254>
- CG5273: CG5273<e00608>
- CG5274: CG5274<EY05679>
- CG5342: CG5342<e00014>
- CG5359: CG5359<e03976>
- CG5445: CG5445<e00593>
- CG5447: CG5447<EY13514>; CG5447<c02058>
- CG5455: CG5455<d09586>; CG5455<EY14439>
- CG5500: CG5500<f01962>
- CG5569: NdufAF3<EY11859>
- CG5577: CG5577<EY08509>
- CG5608: CG5608<d05045>
- CG5614: CG5614<f04664>
- CG5618 (uncharacterized protein): CG5618<f05961>
- CG5662: CG5662<1> PMID:39657051
- CG5757 (uncharacterized protein): Dtymk<EY05142>
- CG5768: CG5768<PL00446>
- CG5787 (uncharacterized protein): CG5787<f07726>
- CG5790: CG5790<f04763>
- CG5823: CG5823<f04935>; CG5823<EY15491>
- CG5835: CG5835<EY08453>
- CG5850: CG5850<c03122>
- CG5863: CG5863<f05947>
- CG5877: CG5877<f05770>
- CG5888: CG5888<f07042>
- CG5892: CG5892<f01976>
- CG5895: CG5895<EY15610>
- CG5910: CG5910<c04241>
- CG5928 (uncharacterized protein): CG5928<d07891>
- CG5938 (uncharacterized protein): CG5938<c02218>
- CG5953: CG5953<EY09491>
- CG5969: CG5969<PL00429>
- CG5973: CG5973<f03909>
- CG6006: CG6006<d09073>
- CG6023: CG6023<d04993>
- CG6126: CG6126<d07549>
- CG6178: CG6178<EY07693>
- CG6179: CG6179<f08025>
- CG6191: Cables1<EY12761>
- CG6231: CG6231<f01139>
- CG6276: CG6276<f04942>
- CG6296: CG6296<f00739>
- CG6321 (uncharacterized protein): CG6321<PL00259>
- CG6325: CG6325<LA00464>
- CG6330: CG6330<EY03273>; CG6330<PL00471>
- CG6340 (uncharacterized protein): CG6340<EY12474>
- CG6425: CG6425<f03393>
- CG6426: CG6426<k10209> PMID:11102372
- CG6428: CG6428<e01722>
- CG6465: CG6465<e00850>
- CG6470: CG6470<f06090>
- CG6567: CG6567<d09306>
- CG6574 (uncharacterized protein): CG6574<e00293>
- CG6628: CG6628<KO> PMID:39739532
- CG6659: CG6659<EY09396>
- CG6688: CG6688<c00937>
- CG6695: CG6695<EY11917>
- CG6709: CG6709<e02786>
- CG6724: CG6724<EY15313>
- CG6765: CG6765<e00295>
- CG6805: CG6805<EY06305>
- CG6813: CG6813<f05030>
- CG6830: CG6830<e03137>
- CG6833: CG6833<c03857>
- CG6885: CG6885<e01335>
- CG6928: CG6928<EY01802>
- CG6962: CG6962<f05936>
- CG7091: CG7091<f05023>
- CG7101: CG7101<f01197>
- CG7110: CG7110<EY07530>
- CG7120 (uncharacterized protein): CG7120<c02508>
- CG7149: CG7149<EY10883>
- CG7191: CG7191<f03241>
- CG7202: CG7202<c02567>
- CG7214: CG7214<c01614>
- CG7231: CG7231<EY11884>; CG7231<EY11884> PMID:16951053
- CG7255: CG7255<e00992>
- CG7272: CG7272<c02435>
- CG7304: CG7304<f05948>
- CG7366 (uncharacterized protein): CG7366<PL00213>
- CG7370: CG7370<KG09229>
- CG7376: CG7376<e02832>
- CG7402: CG7402<c02441>
- CG7408: CG7408<d09134>
- CG7420: CG7420<EY14271>
- CG7458: CG7458<d05482>
- CG7492: CG7492<EY08553>; CG7492<Δ17> PMID:15448690
- CG7514 (uncharacterized protein): CG7514<c04924>
- CG7530: CG7530<28>
- CG7536: CG7536<f03720>
- CG7546: CG7546<PL00277>
- CG7573: CG7573<c06954>
- CG7611: CG7611<EY07631>
- CG7627: CG7627<f01338>
- CG7668: CG7668<f03604>
- CG7685: CG7685<LA00502>
- CG7692 (uncharacterized protein): CG7692<f07642>
- CG7694: CG7694<EY05839>
- CG7702: CG7702<d06784>
- CG7720: CG7720<f04152>
- CG7739: CG7739<EY14009>
- CG7747: CG7747<f02221>
- CG7772: CG7772<f07379>
- CG7778: CG7778<d00356>
- CG7785: CG7785<f06154>
- CG7806: CG7806<EY15057>
- CG7857: Otud6<e01981>
- CG7872: CG7872<EY05079>
- CG7878: CG7878<EY03806>
- CG7879: CG7879<c05931>
- CG7882: CG7882<f05479>
- CG7985: CG7985<f08065>
- CG7990: CG7990<e02371>
- CG7992: CG7992<e04360>
- CG8004: Mtx2<1> (dominant) PMID:39657051; Mtx2<ΔDsRed> (dominant) PMID:39657051; Mtx2<EGFP> PMID:39657051
- CG8008: CG8008<f07760>
- CG8036: Tkt<c06882>; Tkt<EY04835>
- CG8060: CG8060<f07570>
- CG8072: CG8072<KO> PMID:39739532
- CG8086: CG8086<f03214>
- CG8089: CG8089<EY08129>
- CG8093: vaha<del> PMID:38782979
- CG8097 (uncharacterized protein): CG8097<EY07965>
- CG8132: CG8132<PL00508>
- CG8138: Cfap299<f00992>
- CG8142: CG8142<e04583>
- CG8152: CG8152<f00473>
- CG8176: Sgip1<EY10122>
- CG8188: Ube2S<EY08275>
- CG8197: CG8197<e02585>
- CG8209: CG8209<EY09016>
- CG8229: CG8229<EY07992>
- CG8236: CG8236<PL00563>
- CG8289: CG8289<d10824>
- CG8301: CG8301<c05730>
- CG8379: CG8379<EY07705>
- CG8389: CG8389<f03200>
- CG8500: CG8500<EY03670>
- CG8520: CG8520<EY09481>
- CG8531 (uncharacterized protein): CG8531<EY07830>
- CG8635: CG8635<EY07791>
- CG8677: CG8677<3602> PMID:18454204
- CG8708: CG8708<KG05736> PMID:18985719
- CG8774: CG8774<PL00305>
- CG8778: CG8778<c00172>
- CG8788: CG8788<EY07464>
- CG8814: Acbp7<EY12940>
- CG8860 (uncharacterized protein): CG8860<e00396>
- CG8888: CG8888<EY12413>
- CG8891: CG8891<EY05351>
- CG8908: CG8908<f02292>
- CG8910 (uncharacterized protein): CG8910<EY16090>; CG8910<c01167>
- CG8945 (uncharacterized protein): CG8945<f08057>
- CG9016: CG9016<d08241>
- CG9018: CG9018<f03052>
- CG9067: CG9067<f01295>
- CG9095 (uncharacterized protein): CG9095<d09266>
- CG9114: CG9114<EY09607>
- CG9117: CG9117<EY15305>
- CG9132: CG9132<f06514>
- CG9135: CG9135<f03307>
- CG9143: CG9143<EY15000>
- CG9147: CG9147<EY08825>
- CG9164 (uncharacterized protein): CG9164<d01239>
- CG9171: CG9171<EY10262>
- CG9175: CG9175<c05024>
- CG9265 (uncharacterized protein): CG9265<d00690>
- CG9281: CG9281<EY11340>
- CG9286: CG9286<f00745>
- CG9287: CG9287<EY04077>
- CG9288: CG9288<f00354>
- CG9289: CG9289<e02128>
- CG9312: CG9312<f04951>
- CG9330: CG9330<f04902>; CG9330<EY16541>
- CG9331: CG9331<EY06494>
- CG9386: CG9386<f07521>
- CG9391 (uncharacterized protein): CG9391<EY09273>
- CG9393 (uncharacterized protein): CG9393<EY06037>
- CG9426 (uncharacterized protein): CG9426<EY08011>
- CG9444: CG9444<f03469>
- CG9497: CG9497<e01580>
- CG9515: CG9515<c05706>
- CG9536: CG9536<e02233>
- CG9541: CG9541<f06873>
- CG9555: CG9555<f00882>
- CG9582: CG9582<f00857>
- CG9590: Fam114A<Δ43> PMID:39129673
- CG9592: CG9592<f03144>
- CG9628: CG9628<e00334>
- CG9643: CG9643<EY07345>
- CG9662: Ostc<f06279>
- CG9663: CG9663<EY11480>
- CG9664: CG9664<c00321>
- CG9674: Glts<PL00282>
- CG9698: CG9698<f05449>
- CG9733: CG9733<f03827>
- CG9812: CG9812<d10315>
- CG9853: CG9853<f02811>
- CG9876: CG9876<f03881>
- CG9896: CG9896<EY08581>
- CG9917: CG9917<EY16424>
- CG9933: CG9933<e00533>; CG9933<EY14223>
- CG9986: CG9986<f04999>
- chas: chas<1> PMID:21276726; chas<EY11178>
- ChAT: ChAT<EY11136>
- chb: chb<EY10173>
- Chd3: Chd3<1> PMID:20439780
- CheA29a: CheA29a<f07701>
- cher: cher<joy> PMID:21857973
- Chi: Chi<EY05956>
- chic: chic<k13321>; chic<EY04675>
- chinmo: chinmo<ST> PMID:25453558
- chk: chk<CRSPR> PMID:29352169; chk<MB04207> PMID:29352169
- Chpf: Chpf<e02317>; Chpf<EY00553>; Chpf<f01354>
- Chrac-14: Chrac-14<KG01051> PMID:24703848
- chrb: chrb<180> PMID:15545626; chrb<EY05885>
- Cht11: Cht11<f02328>
- Cht5: Cht5<c04908>
- Ciao1: Ciao1<EY11076>
- cin: cin<MD>; cin<C23>; cin<L2>; 1 more
- Cip4: Cip4<EY10134>; Cip4<EY11321>
- Cirl: Cirl<EY12930>
- ck: ck<PL00069>
- Cka: Cka<EY10818>
- ckd: ckd<c00801>
- CkIIalpha-i3: CkIIα-i3<EY10192>
- cl: cl<c00597>
- Claspin: Claspin<EY11302>
- Clic: Clic<EY01352>
- CLIP-190: CLIP-190<KO> PMID:25694447
- cln: cln<SF3-2> PMID:10747059
- Cln3: Cln3<ΔMB1> PMID:21372148
- Cln7: Cln7<84D> PMID:31666534; Cln7<36H> PMID:31666534
- clu: clu<CA06604> PMID:19638420; clu<G00271>
- cm: cm<f05774>
- cmet (CENP-meta): cmet<EY00718>
- Cmpk: Cmpk<EY08785>
- Cmtr1: Cmtr1<13A> PMID:35260552; Cmtr1<W231X> PMID:32504809; Cmtr1<EY08403>
- cN-IIIB: cN-IIIB<f06587>
- CNBP: CNBP<EY09816>
- cnc: cnc<PL00139>
- Cndp2: Cndp2<Δ> PMID:30885138
- cnk: cnk<EY06675>; cnk<ΔAIR> PMID:29066538
- cnn: cnn<EY05872>
- Cnot4: Cnot4<LA00636>
- coil: coil<203> PMID:19158395; coil<B220> PMID:19158395; coil<199> PMID:19158395
- Col4a1: Col4a1<EY15460>
- conu: conu<LL04815> PMID:23468526
- Coop: Coop<EY13293>
- cop: cop<1>
- Coq3: Coq3<f00877>
- cora: cora<EY07598>
- CoRest: CoRest<f04443>; CoRest<EY14216>
- coro: coro<EY05114>
- corolla: corolla<d01774>
- Cortactin: Cortactin<EY10111>
- Cox10: Cox10<c06394>
- COX7C: COX7C<e01074>
- Cp110: Cp110<Δ> PMID:24297749; Cp110<L.Ubi-p63E.mGFP6> PMID:24297749; Cp110<S.Ubi-p63E.mGFP6> PMID:24297749
- cpb: cpb<6.15> (male) PMID:8682865; cpb<F19> (male) PMID:8682865
- Cpr11B: Cpr11B<f06525>
- Cpr56F: Cpr56F<EY11028>
- Cpr66D: Cpr66D<c05937>
- Cpr67B: Cpr67B<c06585>
- Cpr72Ea: Cpr72Ea<c02802>
- Cpr72Eb: Cpr72Eb<e03478>
- Cpr92F: Cpr92F<c03081>
- Cpr97Ea: Cpr97Ea<e02854>
- cpx: cpx<EY08838>
- CR10102: CR10102<EY14313>
- CR11386: CR11386<f07325a>
- CR12842 (pseudo): CR12842<c04811>
- CR14117: CR14117<e00256>
- CR16735: CR16735<e03669>
- CR18228 (pseudo): CR18228<d07873>
- CR30409: CR30409<EY09008>
- CR32511: CR32511<f06420>
- CR33013: CR33013<f04542>
- CR44003: CR44003<c02114>
- CRAT: CRAT<e01463>
- crb: crb<PXGE24w+> PMID:21652525; crb<EY06985>
- crc: crc<EY12903>
- CrebA: CrebA<EY15124>
- CrebB: CrebB<EY04780>
- crm: crm<EY05302>
- CRMP: Crmp<supK1> PMID:22649077; Crmp<supIa1> PMID:22649077; Crmp<EY04380>
- crol: crol<1ex15> PMID:10753511; crol<d03228> PMID:20100936; crol<EY08953>
- crooked-setae: crooked-setae<2>
- crp: crp<EY14841>; crp<EY07016>
- crq (croquemort): crq<EY14489>
- crt: crt<1>
- Crtc (CREB-regulated transcription coactivator): Crtc<25-3> PMID:18460334
- cry: cry<d10630>
- CrzR: CrzR<01> PMID:24489834
- cs: cs<53>
- Csk: Csk<c04256>
- CSN1b: CSN1b<EY06225>
- CSN4: CSN4<EY08080>
- csul: csul<EY10871>
- ct: ct<62a>; ct<K>; ct<71j> PMID:17248634
- CtBP: CtBP<EY03427>
- CTCF: CTCF<Δ705-733-HA> PMID:34311130; CTCF<EY15833> PMID:20673338; CTCF<EY15833>
- Cth: Cth<EP2021> PMID:15728258
- CtsK1: CtsK1<KG00154>
- CtsL1: CtsL1<Wee-P118> PMID:14668392
- CtsL2: CtsL2<e00490>
- Ctu2: Ctu2<EY07140>
- cu: cu<3> PMID:19581445; cu<5> PMID:19581445; cu<4> PMID:19581445
- Cul2: Cul2<EY09124>
- Cul6: Cul6<c06238>
- cv: cv<EY06384>
- cv-c (crossveinless c): cv-c<c>
- cv-d: cv-d<13> PMID:22573617; cv-d<1> PMID:22573617
- cvw: cvw<1>
- CycB: CycB<EY08217>; CycB<nanos.nanos3'UTR> PMID:10559987; CycB<1> PMID:9851980
- CycB3: CycB3<EY08012>
- CycE: CycE<14.11G> PMID:9691043; CycE<JP> PMID:9691043
- CycG: CycG<PL00406>
- Cyfip: Cyfip<I471V> PMID:37704042; Cyfip<P760L> PMID:37704042; Cyfip<EY06562>
- CYLD: CYLD<mr4> PMID:17765686
- Cyp12a4: Cyp12a4<f00523>
- Cyp18a1 (Cytochrome P450 18a1): Cyp18a1<d07122>
- Cyp301a1: Cyp301a1<f02301>
- Cyp304a1: Cyp304a1<PL00025>
- Cyp313a2: Cyp313a2<e01417>
- Cyp318a1: Cyp318a1<f01983>
- Cyp4e2: Cyp4e2<EY09295>
- Cyp4s3: Cyp4s3<c01459>
- Cyp6a13: Cyp6a13<d04675>
- Cyp6a17: Cyp6a17<Δ173> PMID:22216356
- Cyp6t1: Cyp6t1<d10312>
- Cyp6v1: Cyp6v1<EY12167>
- Cyp9f2: Cyp9f2<f01799>; Cyp9f2<e01795>
- cyr: cyr<EY11622>
- cysu (Curly Su): cysu<c00427>
- D: D<d02427>
- DAAM (Dishevelled Associated Activator of Morphogenesis): DAAM<EGFP> PMID:24586196; DAAM<Ex1> PMID:16469972
- Daao1: Daao1<c05692>
- Dab: Dab<EY10190>
- dachs: dachs<c00148>
- dah: dah<f04432>
- dally (division abnormally delayed): dally<f01984>
- Damm (Death associated molecule related to Mch2 caspase): Damm<f02209>
- DAT: DAT<fmn> PMID:20376353
- Datp: Datp<EY11972>
- dbo: dbo<c04604>
- Dbx: Dbx<Δ48> PMID:19710170
- DCAF12: DCAF12<EY05707>
- Dci: Dci<c01654>
- dco: dco<EY02910>
- DCTN2-p50: DCTN2-p50<GFP> PMID:11715021
- Ddx1: Ddx1<f05056>
- Ddx56: Ddx56<f06483>
- Debcl: Debcl<EY05743>; Debcl<E26> PMID:17417787
- Decay: Decay<ΔH10> PMID:16980627; Decay<ΔK2> PMID:16980627
- Dek: Dek<EY07989>
- Den1: Den1<EX9>; Den1<ΔGE14336>; Den1<ΔGE11907>
- Dented (Dented): Dented<1>
- Dera: Dera<EY09307>
- Desat1: Desat1<1573-1> PMID:15489528; Desat1<28B> PMID:19587536; Desat1<EY07679>
- Det: Det<e01527>
- Dgat2: Dgat2<f03896>
- Dgk: Dgk<f03609>
- Dgp-1: Gtpbp1<EY11102>
- dgrn: dgrn<EY09862>
- dgt4 (dim gamma-tubulin 4): dgt4<f06125>
- Dh31: Dh31<KG09001>
- Dh31-R (Diuretic hormone 31 Receptor): Dh31-R<f05546>
- Dhc62B: Dhc62B<e01854>
- dhm: dhm<1>
- Dhpr: Dhpr<17-4> PMID:31555733
- dia: dia<EY11231>
- Diap1: Diap1<EY07925>
- Diap2: Diap2<E119> PMID:17068333; Diap2<E151> PMID:17068333
- dib: dib<e01927>
- Dic61B: Dic61B<f07138>
- Dif: Dif<LA00958>
- dikar (dikar): dikar<d02315>
- dimm: dimm<EY14636>
- Dip-B: Dip-B<EY00740>
- DIP-beta: DIP-β<f03677>
- DIP1: DIP1<GE89R> PMID:17277359; DIP1<G1261> PMID:17277359; DIP1<EY4R> PMID:17277359
- DIP2 (DISCO Interacting Protein 2): DIP2<PL00364>
- Dis3: Dis3<StrepII-3XFLAG>; Dis3<StrepII-3XFLAG> PMID:40991927
- disco-r: disco-r<bae-1>
- DJ-1alpha: DJ-1α<Δ52> PMID:16139213; DJ-1α<Δ72> PMID:16139213; DJ-1α<Δ72> PMID:20457924
- dj-1beta: dj-1β<Δ93> PMID:16139213; dj-1β<Δ93> PMID:20457924; dj-1β<A286> PMID:20423725; 3 more
- Dlic: Dlic<f07409>
- Dlip2: Dlip2<f05703>
- Dlip3 (Dorsal interacting protein 3): Dlip3<1> PMID:18538389
- dlp: dlp<ΔGAG> PMID:38072044; dlp<PL00424>; dlp<PL00308>; 1 more
- dlv: dlv<1>
- dmpd: dmpd<EY08992>
- Dnah3: Dnah3<f03522>
- DNAlig3: DNAlig3<c03514>
- DNAlig4: DNAlig4<57>; DNAlig4<5>; DNAlig4<29>
- dnc: Pde4<M14R1>; Pde4<EY08268>; Pde4<EY07963>
- Doa: Doa<EY11301>; Doa<EY08857>; Doa<EMS-C> PMID:18660538; 1 more
- dob: dob<EY05880>
- dom: dom<f04230>
- Dop1R1: Dop1R1<PL00420>; Dop1R1<attP> PMID:22902500
- Dop1R2: Dop1R2<attP> PMID:22902500
- dos: dos<EY03093>
- Dp: Dp<EY09085>
- Dpck: Dpck<e01273>
- Dph1: Dph1<EY10927>; Dph1<PL00625>
- Dpp10: Dpp10<f06271>
- DppIII: DppIII<f00363>
- dpr11: dpr11<EY06824>; dpr11<PL00378>; dpr11<PL00368>
- dpr16: dpr16<EY04150>
- dpr17: dpr17<f07135>
- dpy: dpy<ov51f>
- Drak: Drak<KO> PMID:20573980; Drak<del> PMID:20573980
- Dredd (Death related ced-3/Nedd2-like caspase): Dredd<EY08404>
- Drep1: Drep1<P> PMID:12381665
- Drep2: Drep2<ex27> PMID:25392983; Drep2<EY12060>; Drep2<ex13> PMID:25392983
- Drice (Death related ICE-like caspase): Drice<Δ1A1> PMID:16980627
- Drip: Drip<c05976>
- Dronc: Dronc<EY12339>; Dronc<EY08574>; Dronc<Act.GFP,Tag:MYC> PMID:33135280
- droopy: droopy<1>
- ds: ds<c01777>; ds<EY10647>
- Dscam1: Dscam1<KG10109>; Dscam1<EY08820>
- dsh: dsh<1> PMID:8408199; dsh<1> PMID:11970894; dsh<A3> PMID:12072470
- Dso1 (Daisho1): Dso1<c06403>
- dsx: dsx<KI.FLPG5> PMID:24631243; dsx<PL00284>
- Dus1: Dus1<EY08952>; Dus1<EY08372>
- dve: dve<EY10348>
- dx: dx<152> PMID:16395579
- dy: dy<f04509>; dy<58k>
- dyl: dyl<c02647>
- Dyrk2: Dyrk2<f04169>
- Dys (Dystrophin): Dys<c07024>
- dysc: dysc<c03838>
- e(r): e(r)<p2>; e(r)<p3>; e(r)<p1>; 3 more
- E(spl)mbeta-HLH: E(spl)mβ-HLH<d06732>
- e(y)3: e(y)3<EY08767>
- E2f1: E2f1<EY08459>; E2f1<su89> PMID:12881421; E2f1<su89>; 2 more
- E2f2: E2f2<EY02995>
- Eaat2: Eaat2<n1> PMID:30416062
- eas: eas<EY01463>
- Eato: Eato<f02254>
- ebd2: ebd2<EY11662>
- ebo: ebo<EY06510>
- eca (eclair): eca<EY10570>
- Echs1: Echs1<EY08499>
- ecp (eclipse): ecp<1>
- ECSIT: ECSIT<PL00455>
- EDTP: EDTP<DJ694>
- eEF1beta: eEF1β<EY05513>
- eEFSec: eEFSec<KO46> PMID:14978508; eEFSec<KO24> PMID:14978508
- Efa6: Efa6<c00953>
- eff: eff<EY01601>
- Efhc1.2: Efhc1.2<f00140>
- egg: egg<3HA> PMID:17500594; egg<EGFP> PMID:30808658; egg<Halo> PMID:30808658
- egr: egr<e1> PMID:14729967; egr<e2> PMID:14729967
- eIF1A: eIF1A<EY04874>
- eIF2A: eIF2A<c00723>
- eIF2D: eIF2D<f04182>
- eIF4EHP: eIF4EHP<EY08369>; eIF4EHP<e03164>
- eIF5B: eIF5B<EY01401>
- Eig71Ei: Eig71Ei<f04943>
- Eip63E: Eip63E<EY11305>; Eip63E<EY12371>
- Eip63F-1: Eip63F-1<d01762>
- Eip75B: Eip75B<EY10168>; Eip75B<EY14885>
- Eip78C: Eip78C<ME534>
- Eip93F: Eip93F<f08111>
- elB: elB<c01007>
- elfless: elfless<KG02815.8b> PMID:19077536; elfless<KG02815.15a> PMID:19077536
- elm: elm<EY07304>
- Elp4: Elp4<d06812>
- Elys: Elys<d09486>
- EMC10: EMC10<f01564>
- en: en<79.Tag:HA> PMID:30662949
- EndoG: EndoG<MB07150> PMID:22421049; EndoG<EY14272>
- ENGase: ENGase<f02957>
- Eno: Eno<EY02251>
- ens: ens<f07121>
- Epac: Epac<f07038>
- Eph: Eph<x652> (recessive) PMID:16613832
- Ephrin: Ephrin<KG09118> (recessive) PMID:16613832
- Eps-15: Eps-15<EP2513> PMID:15798180
- Erasp: Erasp<f06357>
- eRF3: eRF3<EY12435>
- ergic53: ergic53<EY09736>
- erm: erm<f07652>
- ERp44: ERp44<f20> PMID:34031268
- ERp60: ERp60<EY03750>
- escl: escl<d01514> PMID:18276122; escl<d01514>
- esg: esg<B7-2-22>; esg<k08225>; esg<EU143>; 3 more
- esn (espinas): esn<d07374>; esn<KO6> PMID:21937715
- Esp: Esp<c06746>
- Est17: Est17<e01487>
- et: et<18A> PMID:20689801
- Etfb: Etfb<c06979>
- Ets21C: Ets21C<f03639>
- Ets98B: Ets98B<f04695>
- Evi5: Evi5<KG00813>
- ex: ex<EY08756>
- Exd2: Exd2<EY03872>
- exu: exu<EY11368>
- ey (eyeless): ey<W>
- eya (eyes absent): eya<EY13242>; eya<2m23a> PMID:31075100
- eyg: eyg<c05307>
- f: f<51b>
- Fa2h: Fa2h<f01498>; Fa2h<e00486>; Fa2h<KO2> PMID:38359821; 2 more
- Fadd: Fadd<EY10870>; Fadd<EY14017>; Fadd<f06954>
- Faf2 (Fas-associated factor 2): Faf2<EY09683>
- Fak: Fak<CG1> PMID:15525665
- FAM21: FAM21<KO> PMID:30661800
- fan: fan<c04756>
- Fas1: Fas1<EY06622>
- Fatp2 (Fatty acid transport protein 2): Fatp2<c01052>
- fax: fax<EY01882>
- fb: fb<1>
- Fbl6: Fbl6<EY07953>
- fbp: Fbp<d07853>
- Fbxl4: Fbxl4<f04022>; Fbxl4<e02322>
- Fbxl7: Fbxl7<MI04292> PMID:25107277; Fbxl7<C616Y> PMID:25107277; Fbxl7<W389X> PMID:25107277; 2 more
- FBXO11: FBXO11<EY09314>
- fc: fc<1>
- Fcp3C: Fcp3C<e04212>
- fend: fend<B23> PMID:11984842
- FER: FER<Δex1> PMID:16831834
- Fer2: Fer2<e03248>
- Fer2LCH: Fer2LCH<EY10256>
- ff: ff<1>
- Fhos: Fhos<EY09842>
- Fibp: Fibp<e02868>
- Fic: Fic<55> PMID:22544313
- Fie: Fie<EY11914>
- fil: fil<1>
- Fim: Fim<d02114>
- Fit2: Fit2<EY08530>
- Fkbp14: Fkbp14<EY10234>; Fkbp14<f02452>; Fkbp14<EY02405>
- Fkbp39: Fkbp39<5-HA-2440> PMID:17363962; Fkbp39<5-HA-2590> PMID:17363962
- Fkbp59: Fkbp59<EY03538>
- flfl: flfl<EY03622>
- fln: fln<0> PMID:11134077
- Flo2: Flo2<EY11116>; Flo2<d06490>; Flo2<EY07939>; 1 more
- flp: flp<hd>
- flr: flr<EY10317>
- Fmr1: Fmr1<EP3517> PMID:12086644; Fmr1<9N> PMID:15183715
- for: for<EY10922>
- form3: form3<f05866>
- foxo: foxo<EY16506>
- fra::robo1: fra::robo1<SD> PMID:19030109
- frac: frac<Δ1> PMID:21471368; frac<Δ2> PMID:21471368
- fray: fray<EY05839>
- frm (farmer): frm<PL00562>
- Frq2: Frq2<f06131>
- fru: fru<EY09280>; fru<0-1> PMID:11160431
- fry: fry<PL00631>
- Fs: Fs<f00897>
- fs(1)h: fs(1)h<EY10625>
- Fs(2)Ket (Female sterile (2) Ketel): Fs(2)Ket<+t22> PMID:11102383
- fs(2)ltoPP43: fs(2)ltoPP43<EY06640>
- ftz: ftz<24xMS2> PMID:30061421
- ftz-f1: ftz-f1<EY08605>; ftz-f1<EY11507>
- Fuca: Fuca<d02798>; Fuca<n1>
- FucT6: Fut6<e02394>
- FucTA: FutA<f03774>
- Fur1: Fur1<PL00624>; Fur1<PL00566>
- fwd: fwd<EY05397>
- fwe (flower): fwe<EY08496>
- fz: fz<EY13696>
- fz3: fz3<G10> PMID:10498678
- fz4: fz4<3-1> PMID:22069480; fz4<25-1> PMID:22069480
- G9a: G9a<RG5> PMID:18039887; G9a<del34> PMID:18039887
- Gabat (gamma-aminobutyric acid transaminase): Gabat<PL00338>
- GABPI: GABPI<c06930>
- Galk: Galk<c03848>
- Galphaf: Gαf<c05874>
- Galphai: Gαi<57> PMID:16228011; Gαi<EY10355>
- GalT1: GalT1<f04299>
- gammaCOP: γCOP<A383.2M3> PMID:16169286
- gammaSnap2: γSnap2<f06990>
- GAPcenA: GAPcenA<f01044>
- Gapdh2: Gapdh2<d08479>
- GAPsec: GAPsec<c05919> PMID:18772345; GAPsec<c05919>
- Gapvd1: Gapvd1<e02476>
- Gbs-76A: Gbs-76A<c02710>
- GC (gamma-glutamyl carboxylase): Ggcx<PL00440>; Ggcx<EP304-1-1> PMID:16640725; Ggcx<EY11986>; 1 more
- Gcat: Gcat<e04492>
- gce: gce<MB07696> PMID:21968404
- gcl: gcl<EY09611>
- Gclc: Gclc<EY05904>; Gclc<EY04929>
- Gclm: Gclm<L0580> PMID:12954617; Gclm<EY13184>
- Gcna: Gcna<EY10359>
- Gdh: Gdh<EY07150>
- gek: gek<EY02416>
- gem: gem<EY05860>
- Gga (Golgi-localized, gamma-adaptin ear containing, ARF binding protein): Gga<Δ> PMID:23028818
- Ggamma30A: Gγ30A<e00834>; Gγ30A<EY11766>
- GIIIspla2: GIIIspla2<EY11349>
- GILT1: GILT1<EY03831>
- gish: gish<EY06451>; gish<EY15206>
- Gk1: Gk1<e00237> PMID:22427807
- GLaz: GLaz<Δ2> PMID:16581513; GLaz<Δ1> PMID:16581513
- GlcAT-I: GlcAT-I<e04384>
- GlcAT-P: GlcAT-P<PL00294>
- GlcAT-S (Glucuronyltransferase S): GlcAT-S<EY01481>
- Gld: Gld<e02730>
- Glg1 (Golgi complex-localized glycoprotein 1): Glg1<e03593>
